Organism: Drosophila melanogaster
Source: Alliance of Genome Resources curated wild-type expression

Genes expressed here (3):
- DIP-eta (Dpr-interacting protein eta): (adult stage, in situ reporter) PMID:30467080
- DIP-theta (Dpr-interacting protein theta): (adult stage, in situ reporter) PMID:30467080
- vvl (ventral veins lacking): (adult stage, in situ reporter) PMID:21303851

Structure: transmedullary Y neuron TmY3
Transmedullary Y neuron that terminates with bleb-type arborizations in lobula layers 4 and lobula plate layer 4. It displays fine arborizations in medulla layers M1, M2, M4, M5, M6, M8, and M10, and has bleb-type arborizations in medulla layers M5 and M10. It is cholinergic (Davis et al., 2020).
Identifier: FBbt:00003820
Synonyms: TmY3
Parent terms: is a transmedullary Y neuron; is a Notch ON hemilineage secondary neuron; is a adult cholinergic neuron
